# NUAK2 (NUAK family kinase 2)

Organism: Homo sapiens
Source: KEA3, PhosphoSitePlus 2021 library
Content: substrates from PhosphoSitePlus

Substrates (1):
- LATS1 (large tumor suppressor kinase 1)
